NONMMUG005362
Mus musculus, miEAA, NPInter mature

microRNAs (8):
mmu-miR-208a-3p mmu-miR-219a-5p mmu-miR-499-5p mmu-miR-500-3p mmu-miR-501-3p mmu-miR-532-5p mmu-miR-6339 mmu-miR-6386
